ZGLP1 (zinc finger GATA like protein 1)
Homo sapiens, ChEA3 tissue library, ovary

Content: genes co-expressed with the factor in samples of this tissue

Co-expressed genes (300):
AC007325.2, ICAM3, FOXE1, CLDN2, CLEC4E, RP11-493L12.6, PADI1, IGFN1, CCM2L, RPL38P4, IL38, SULT1C2, NYAP1, IGFBP1, NEURL1, PRODH, GSTA8P, ICAM5, CELA3A, SLCO4A1, GAL3ST1, IFNL3, CRYM, AC008069.2, NPM1P47,
RP11-309L24.4, KLHDC7A, RBCK1, RAP2CP1, LIF, AC254788.1, CSF1, FEZF2, ENO2, SLC17A3, ITGB3, BBC3, ISM2, IFNL1, RP11-96C23.12, RP11-356M20.1, GUCY2EP, KCNJ16, KNDC1, GDF15, MNMIP1, RP11-520P18.1, RP11-497K15.1, NEURL3, PFKFB3,
RP11-813N20.2, TRNP1, AC009502.1, TMEFF1, SULT1C4, HMOX1, NKX2-4, CYP2C60P, IGLV3-29, ATP5F1AP1, IFI35, FLYWCH1, GPR15, MTND4P19, RP11-5A19.5, LOC440461, PPP2R5B, DUSP5, NFKB2, SPP1, TPRA1, CORO6, CYBA, PPP1R3G, RARRES2P2,
ITGAD, MICE, TRIM74, IFNB1, QPRT, TINAGL1, SEMA4B, TNFRSF11B, UTF1, GS1-259H13.13, PPP1R1A, WSB1, SRXN1, AMIGO2, IFNL2, TEX19, ANXA4, BAIAP2L2, FXYD2, FXYD6-FXYD2, IGFBP6, RCC2P1, COL7A1, LCN1P1, CGB7,
ABCC3, PANX2, CDH16, SLC15A4, LARP7P3, MAFG, TRIM16L, SMAD3, IGLVI-63, MRPS11P1, DNMT3B, HMX1, MNX1, HAPLN2, RP11-927P21.6, LOXL2, DHRS13, KIFC3, PPP1R2P1, IER3, MZT1P2, ANGPTL4, IL6, UBE2Z, IGLV3-26,
AL031664.1, RP11-438L7.3, GDA, PAG1, NUP58P1, BNIP3, ADM, PADI3, SULT1C2P2, APOL1, AL022344.2, CITED4, BRSK2, FTH1, HAS3, RP11-547L9.1, SMOX, EHBP1L1, RP11-863N1.4, PPAN-P2RY11, GPRC5C, GXYLT1P6, TNIP1, ALOX12B, FAM25A,
PIP5KL1, PAQR6, IRF7, PPIAP26, MFAP5, CTB-60B18.22, APBB1IP, GALNT18, DDIT4, RNF112, CAVIN3, TBC1D3L, CNN2P3, AC006987.5, DGCR6, UBL4B, AKR1C1, ZNRF2P1, HCG4P11, CPNE7, TCN2, CDCP1, RP11-550C4.4, HMGN2P34, GNAI1,
UNC119, PFKFB4, APOL2, TKT, HEXD, P4HB, RP11-170N16.1, SLC26A11, CCND3, CARD10, C12orf75, CSF2, SH2B2, TGFA, FAM229A, TBC1D3P5, INSIG2, PHLDA3, PRELID2P1, AC098828.3, ICAM1, CDY4P, EPS8L2, GLS, TGM5,
SCT, GALE, SYNGR3, OSGIN1, IFIT2, ZNFX1, PCSK1N, RBPMS, TBC1D20, RIMKLB, VKORC1, HHIPL2, BCAR1, CATSPER1, COL27A1, ALDOC, SPSB2, MYEOV, SH2B3, FCAMR, PSORS1C2, GRIN2D, CEBPD, NFE2L1, HCN2,
CX3CL1, ELOCP22, RBP3, UPK1A, F8A2, FAAHP1, BTBD10, POGLUT2, BATF2, BCKDK, AC009133.22, UXS1, TRIM9, GNA13, PROSER2, GULP1, PFKP, SLC17A1, PRTN3, AK3P2, FMNL2, MPI, RPL23AP92, GLOD5, RP11-585F1.8,
ITGA3, TNFRSF10B, IFITM10, CLUHP8, ACE2, OR4D7P, KIF12, FDX2, CA12, RP11-278I4.1, TSKU, CLCN7, SHB, HEBP1, RP11-241F15.9, PPP1R3B, BIN1, NSFL1C, MRGPRX3, WDR54, AC005559.3, RP5-998G20.1, SH3GL1, PYROXD1, H2AC3P,
SLX1A, RP11-443P15.2, RP11-304F15.5, CHRD, NPM1P17, KCP, C8orf58, ABHD3, TCF15, PTCHD3P3, ACADVL, AC004383.3, RAB11FIP5, SLC3A2, CXCL5, FIBCD1, DPYSL4, MARCHF9, STX3, RP11-614F17.1, HGS, DMRTA2, RP5-991C6.2, ACER3, PIR
